Structure: olfactory system
Species: Danio rerio
Database: Alliance of Genome Resources curated wild-type expression
Description: Sensory system responsible for olfaction.  Olfaction involves the detection of chemical composition of an organism's ambient medium by chemoreceptors.
Identifier: ZFA:0001149
Parent terms: is a sensory system
Child terms with annotated genes: peripheral olfactory organ (773); olfactory placode (486); cranial nerve I (2); olfactory bulb (268); olfactory receptor cell (36)
Aspect: zebrafish anatomy
Further genes annotated only to more specific terms: 1082

Genes expressed here (27):
- appa (amyloid beta precursor protein a): (Pharyngula:Prim-15, RNA in situ) PMID:34580355
- ebf2 (EBF transcription factor 2): (Pharyngula:Prim-5, RNA in situ) PMID:21061380; (Segmentation:14-19 somites, RNA in situ) PMID:21061380; 1 more
- ebf3a (EBF transcription factor 3a): (Segmentation:14-19 somites, RNA in situ) PMID:21061380; (Pharyngula:Prim-5, RNA in situ) PMID:21061380; 1 more
- fabp10b (fatty acid binding protein 10b, liver basic): (Pharyngula:Prim-25, RNA in situ) PMID:19843178
- fgf13a (fibroblast growth factor 13a): (Larval:Protruding-mouth, RNA in situ) PMID:27593944
- flrt1b (fibronectin leucine rich transmembrane protein 1b): (Pharyngula:Prim-5, RNA in situ) PMID:19765300
- gnrh3 (gonadotropin-releasing hormone 3): (Pharyngula:Prim-15, RNA in situ) PMID:24879419
- klf7a (KLF transcription factor 7a): (Pharyngula:Prim-5, RNA in situ) PMID:26015096; (Pharyngula:Prim-5, RNA in situ) PMID:21061380; 2 more
- mab21l1 (mab-21-like 1): (Segmentation:14-19 somites, RNA in situ) PMID:21061380; (Pharyngula:Prim-5, RNA in situ) PMID:21061380; 2 more
- ncam1a (neural cell adhesion molecule 1a): (Pharyngula:Prim-5, immunohistochemistry) PMID:21890892; (Pharyngula:Prim-25, immunohistochemistry) PMID:21890892
- ncam1b (neural cell adhesion molecule 1b): (Pharyngula:Prim-25, immunohistochemistry) PMID:21890892
- ncam2b (neural cell adhesion molecule 2b): (Pharyngula:Prim-15, immunohistochemistry) PMID:21890892
- neurod1 (neuronal differentiation 1): (Pharyngula:Prim-15, RNA in situ) PMID:9733104
- ogg1 (8-oxoguanine DNA glycosylase): (Pharyngula:Prim-5, RNA in situ) PMID:24075420
- otx2a (orthodenticle homeobox 2a): (Pharyngula:Prim-25, RNA in situ) PMID:8619954
- rprma (reprimo, TP53 dependent G2 arrest mediator candidate a): (Hatching:Long-pec, RNA in situ) PMID:29636669; (Larval:Protruding-mouth, RNA in situ) PMID:29636669
- rprmb (reprimo, TP53 dependent G2 arrest mediator candidate b): (Hatching:Long-pec, RNA in situ) PMID:29636669
- rtn4a (reticulon 4a): (Hatching:Long-pec, immunohistochemistry) PMID:24755266
- rtn4b (reticulon 4b): (Hatching:Long-pec, immunohistochemistry) PMID:24755266
- scube1 (signal peptide, CUB domain, EGF-like 1): (Segmentation:26+ somites, RNA in situ) PMID:22609552; (Pharyngula:Prim-5, RNA in situ) PMID:22609552
- septin6 (septin 6): (Pharyngula:Prim-15, RNA in situ) PMID:24469395
- six3b (SIX homeobox 3b): (Pharyngula:Prim-25, RNA in situ) PMID:9655819
- slc17a6b (solute carrier family 17 member 6b): (Larval:Day 4, RNA in situ) PMID:17196531
- stmn4 (stathmin-like 4): (Pharyngula:Prim-5, RNA in situ) PMID:21061380; (Pharyngula:Prim-15, RNA in situ) PMID:21061380
- syn2a (synapsin IIa): (Pharyngula:Prim-15, RNA in situ) PMID:25239370
- tp73 (tumor protein p73): (Pharyngula:Prim-15, RNA in situ) PMID:15541366; (Pharyngula:High-pec, RNA in situ) PMID:15541366; 6 more
- unc5b (unc-5 netrin receptor B): (Pharyngula:Prim-5, RNA in situ) PMID:19765300
